microRNA set: anterior neural tube closure (GO:0061713)
Species: Homo sapiens
Database: miEAA, GO Annotations indirect mature

microRNAs (69):
- hsa-miR-1-3p
- hsa-miR-1207-5p
- hsa-miR-1231
- hsa-miR-1273h-5p
- hsa-miR-134-3p
- hsa-miR-147b-3p
- hsa-miR-185-3p
- hsa-miR-299-5p
- hsa-miR-29b-1-5p
- hsa-miR-30b-3p
- hsa-miR-30c-1-3p
- hsa-miR-30c-2-3p
- hsa-miR-3151-5p
- hsa-miR-3167
- hsa-miR-3180-5p
- hsa-miR-3689a-3p
- hsa-miR-3689b-3p
- hsa-miR-3689c
- hsa-miR-375-3p
- hsa-miR-3914
- hsa-miR-3973
- hsa-miR-4257
- hsa-miR-4259
- hsa-miR-4272
- hsa-miR-4283
- hsa-miR-4300
- hsa-miR-4425
- hsa-miR-4436b-3p
- hsa-miR-4447
- hsa-miR-4472
- hsa-miR-4489
- hsa-miR-4632-5p
- hsa-miR-4643
- hsa-miR-4656
- hsa-miR-4687-3p
- hsa-miR-4715-5p
- hsa-miR-4746-3p
- hsa-miR-4747-3p
- hsa-miR-4763-3p
- hsa-miR-4796-3p
- hsa-miR-491-5p
- hsa-miR-5008-5p
- hsa-miR-520g-3p
- hsa-miR-520h
- hsa-miR-5591-5p
- hsa-miR-591
- hsa-miR-6081
- hsa-miR-6090
- hsa-miR-6165
- hsa-miR-642a-3p
- hsa-miR-642b-3p
- hsa-miR-6721-5p
- hsa-miR-6726-5p
- hsa-miR-6735-5p
- hsa-miR-6742-5p
- hsa-miR-6779-5p
- hsa-miR-6780a-5p
- hsa-miR-6788-5p
- hsa-miR-6796-5p
- hsa-miR-6827-5p
- hsa-miR-6847-5p
- hsa-miR-6879-5p
- hsa-miR-7153-3p
- hsa-miR-7843-5p
- hsa-miR-7974
- hsa-miR-873-5p
- hsa-miR-876-5p
- hsa-miR-887-5p
- hsa-miR-920
